ZNF571
Homo sapiens, miEAA, NPInter mature

microRNAs (28):
- hsa-miR-103a-2-5p
- hsa-miR-10b-3p
- hsa-miR-1231
- hsa-miR-125b-2-3p
- hsa-miR-144-3p
- hsa-miR-1914-3p
- hsa-miR-193b-3p
- hsa-miR-2053
- hsa-miR-298
- hsa-miR-29b-2-5p
- hsa-miR-3142
- hsa-miR-3170
- hsa-miR-3179
- hsa-miR-3192-5p
- hsa-miR-324-3p
- hsa-miR-374a-3p
- hsa-miR-4263
- hsa-miR-4277
- hsa-miR-4303
- hsa-miR-4327
- hsa-miR-450b-3p
- hsa-miR-518a-3p
- hsa-miR-527
- hsa-miR-544a
- hsa-miR-569
- hsa-miR-629-3p
- hsa-miR-767-3p
- hsa-miR-944
